Organism: Caenorhabditis elegans
Source: Gene Ontology annotations
Aspect: molecular function
Evidence codes: IBA biological aspect of ancestor; IEA electronic annotation; ISS sequence or structural similarity

Genes annotated directly (2):
- pod-2: enables, IEA; IBA; ISS PMID:14527340
- T28F3.5: enables, IEA; IBA

GO term: acetyl-CoA carboxylase activity
Catalysis of the reaction: ATP + acetyl-CoA + HCO3- = ADP + phosphate + malonyl-CoA.
Identifier: GO:0003989
Parent terms: is a CoA carboxylase activity
